flat head
Mus musculus, Mouse Genome Informatics, Mammalian Phenotype annotations of single-gene genotypes

the appearance of a flattened surface outline or contour of a normally rounded head of an organism

Identifier: MP:0012174
Synonyms: flattened head; head flattening
Parent terms: is a abnormal head shape

Genes whose perturbation gives this phenotype (6):
- Apaf1 (apoptotic peptidase activating factor 1): Apaf1<tm1Mak>/Apaf1<tm1Mak> PMID:9753321
- Axin1 (axin 1): Axin1<Fu-ki>/Axin1<Fu-Tg1> PMID:8536979
- Kif14 (kinesin family member 14): Kif14<tm1Tskk>/Kif14<tm1Tskk> PMID:23308235
- Lmnb1 (lamin B1): Lmnb1<tm2Sgy>/Lmnb1<tm2Sgy> PMID:23650370
- Pgap2 (post-GPI attachment to proteins 2): Pgap2<clpex>/Pgap2<clpex> PMID:21515572
- Sf3b4 (splicing factor 3b, subunit 4): Sf3b4<em1Mce>/Sf3b4<+> PMID:31900962
